PMC3102668-pone.0019774.s020.xls-LR Vs LT Prenatal-Down-Pig Gene Symbol
Homo sapiens, Enrichr library Rummagene signatures

Study: PMC3102668
Set type: gene sets mined from supplementary tables of open-access papers
Resource: https://rummagene.com/

Labelled down (76):
ADAM10, ADAMTS20, ANGPTL2, APP, APPL1, ASB6, ATF4, ATP2B4, BMPR2, C1QA, CACNA2D1, CALCRL, CD47, CD81, CERS6, CHD3, CLTC, COL1A2, CS, CXCL12, DLK1, FH, FRRS1, FSCN1, HADHA,
HIF1A, HPS1, HSD11B1, HSPH1, HYAL2, ID2, IDH3B, IGFBP3, IL13RA1, IL6ST, INSR, KDR, KIF5B, KLF6, LRRK2, LYST, MAP3K7, MAPK8, MAPK9, MED27, MEF2A, MSRB1, MYH6, NCOA2, NPC1,
NR3C1, OGT, PAFAH1B1, PBK, PDE3A, PLOD2, POPDC1, PRMT1, PTPN11, PYGL, RELA, SAR1B, SERPING1, SFXN1, SGMS1, SLC11A2, SLC4A2, SLC7A1, SMARCA5, TBK1, TFRC, TRAF6, TXNIP, UNC45B, USP7,
VCL
